# positive regulation of cardiac muscle contraction (GO:0060452)

Organism: Rattus norvegicus
Source: miEAA, GO Annotations indirect mature

microRNAs (5):
rno-miR-1-3p rno-miR-133a-3p rno-miR-133b-3p rno-miR-26b-5p rno-miR-30c-5p
